Organism: Homo sapiens
Source: Enrichr library Jensen COMPARTMENTS
Set type: proteins located in a subcellular compartment
Resource: http://compartments.jensenlab.org/

Genes (51):
AGBL5, ASPM, ATAT1, AURKA, CAPG, CCSAP, CDC14A, CDC42, CDK1, CDK5RAP2, CENPE, CLTC, CTTN, DIAPH1, DYNLL1, ECT2, EFHC1, EML1, ESPL1, GEM, GOLGA2, IKBKG, KAT2A, KIF18A, KIF20B,
KIF22, KIF23, KLHL22, KNSTRN, MAD2L1, MAK, MAP10, MAP4, MAP9, MAPK1, NIN, NUMA1, OR2A4, PKD2, PKHD1, PKP4, RACGAP1, RANGAP1, RCC2, RPS3, SACK1D, SIRT2, SPAG5, TADA3, TPR,
YEATS2

Gene set: Mitotic spindle
